# positive regulation of synaptic vesicle clustering

Organism: Gallus gallus
Source: Gene Ontology annotations
Aspect: biological process
Evidence codes: IEA electronic annotation

Any process that activates or increases the frequency, rate or extent of synaptic vesicle clustering.

Genes annotated directly (1):
- CDH2 (cadherin 2): involved in, IEA

Identifier: GO:2000809
Parent terms: is a positive regulation of transport; is a regulation of synaptic vesicle clustering
Regulates: positively regulates synaptic vesicle clustering
